Organism: Mus musculus
Source: Enrichr library MGI Mammalian Phenotype 2017
Set type: genes associated with a phenotype

Genes (10):
- Adra1b (adrenergic receptor, alpha 1b)
- Csf1r (colony stimulating factor 1 receptor)
- Fshr (follicle stimulating hormone receptor)
- Gal (galanin and GMAP prepropeptide)
- Ghr (growth hormone receptor)
- Lhcgr (luteinizing hormone/choriogonadotropin receptor)
- Nkx2-1 (NK2 homeobox 1)
- Sirt1 (sirtuin 1)
- Tnf (tumor necrosis factor)
- Vip (vasoactive intestinal polypeptide)

Gene set: MP:0002782 abnormal testes secretion
